Organism: Rattus norvegicus
Source: Rat Genome Database disease ontology annotations
Evidence codes: ISO sequence orthology; ISS sequence or structural similarity

Genes annotated directly (1):
- Rac2 (Rac family small GTPase 2): ISO from OMIM; ISO from ClinVar PMID:25741868; ISS from MouseDO

Disease: immunodeficiency 73b with defective neutrophil chemotaxis and lymphopenia
A combined immunodeficiency characterized by onset of recurrent infections in infancy or early childhood and variable immune system abnormalities including B- and T-cell lymphopenia, decreased immunoglobulin subsets, decreased TCR excision circles and dysfunctional T cells, decreased NK cells, neutropenia, and impaired neutrophil chemotaxis that has material basis in heterozygous gain-of-function mutation in the RAC2 gene on chromosome 22q13.1.
Identifier: DOID:0112061
Synonyms: IMD73B; Immunodeficiency 73B
Parent terms: is a autosomal dominant disease; is a combined immunodeficiency
